Disease: hypogonadism
Species: Xenopus laevis
Database: Alliance of Genome Resources disease annotations
Description: A gonadal disease that is characterized by diminished functional activity of the gonads.
Identifier: DOID:1924
Synonyms: hypergonadotropic hypogonadism
Parent terms: is a gonadal disease
Child terms with annotated genes: Borjeson-Forssman-Lehmann syndrome (2); Warburg micro syndrome (7); hypomyelinating leukodystrophy 7 (1); MEHMO syndrome (2); syndromic X-linked intellectual disability Cabezas type (2); X-linked intellectual disability-hypotonic facies syndrome-1 (2); hypogonadotropic hypogonadism (48); Boucher-Neuhauser syndrome (2); Woodhouse-Sakati syndrome (1); gonadal dysgenesis (47); eunuchism (2); Martsolf Syndrome (1)
Evidence codes: IEA electronic annotation

Associated genes (4):
- il6.L (interleukin 6 L homeolog): marker via orthology, IEA based on IL6 (Hsa)
- kiss1r.S (KISS1 receptor S homeolog): implicated via orthology, IEA based on KISS1R (Hsa)
- il6.S (interleukin 6 S homeolog): marker via orthology, IEA based on IL6 (Hsa)
- kiss1r.L (KISS1 receptor L homeolog): implicated via orthology, IEA based on KISS1R (Hsa)

Further genes annotated to more specific terms (110):
akr1c2.L, akr1c2.S, akr1c4.S, anos1.L, anos1.S, atrx.L, atrx.S, bmp15.L, cbx2.L, cbx2.S, chd7.L, chd7.S, clpp.L, clpp.S, cul4b.L, cul4b.S, cyp11a1.S, dap3.L, dcaf17.L, dhh.L, dhh.S, dhx37.L, dhx37.S, dusp6.L, dusp6.S,
eif2s3.L, eif2s3.S, eral1.L, esr2.L, fezf1.L, fezf1.S, fgf8.L, fgf8.S, fgfr1.L, fgfr1.S, flrt3.L, flrt3.S, fshb.L, fshb.S, gnrh1.L, gnrhr.L, hars2.L, hrob.L, hrob.S, hs6st1.L, hs6st1.S, hsd17b4.L, igf1.L, igf1.S, il17rd.L,
il17rd.S, kiss1.S, lars2.L, lhb.L, lmna.L, lmna.S, map3k1.L, map3k1.S, mcm9.L, mrps22.L, ndnf.L, ndnf.S, nr0b1.L, nr0b1.S, nr2f2.L, nr2f2.S, nr5a1.L, nr5a1.S, nsmf.L, nsmf.S, nup107.S, phf6.L, phf6.S, pnpla6.L, pnpla6.S,
polr3a.L, prok2.L, prok2.S, prokr1.L, prokr1.S, psmc3ip.L, rab18.L, rab18.S, rab3gap1.L, rab3gap1.S, rab3gap2.L, rnf216.L, sema3a.L, sema3a.S, sox10.L, sox10.S, sox9.L, sox9.S, spidr.L, spry4.L, spry4.S, stard8.L, tacr3.L, tacr3.S, tbc1d20.L,
tbc1d20.S, tcf12.L, tcf12.S, twnk.L, vdr.L, vdr.S, wdr11.L, zfpm2.L, zfpm2.S, zswim7.L
